pyrroline-5-carboxylate reductase complex
Homo sapiens, Gene Ontology annotations

A protein complex which is capable of pyrroline-5-carboxylate reductase activity.

Identifier: GO:1902792
Parent terms: is a oxidoreductase complex
Aspect: cellular component
Evidence codes: IDA direct assay

Genes annotated directly (1):
- PYCR1 (pyrroline-5-carboxylate reductase 1): part of, IDA PMID:28258219
